Organism: Mus musculus
Source: Mouse Genome Informatics, Mammalian Phenotype annotations of single-gene genotypes

Genes whose perturbation gives this phenotype (1):
- Cyp19a1 (cytochrome P450, family 19, subfamily a, polypeptide 1): Cyp19a1<tm1Sih>/Cyp19a1<tm1Sih> PMID:9826549; Cyp19a1<tm1Sih>/Cyp19a1<tm1Sih> PMID:12845227

Phenotype: sexually aggressive behavior
subjects exhibit greater than the normal level of domineering, assertive posturing and/or hostile physical action toward partners while mating
Identifier: MP:0013141
Synonyms: sexually aggressive behaviour
Parent terms: is a abnormal sexual interaction
